GO term: regulation of response to drug
Species: Nakaseomyces glabratus CBS 138
Database: Gene Ontology annotations
Description: Any process that modulates the frequency, rate or extent of response to drug.
Identifier: GO:2001023
Parent terms: is a regulation of response to stimulus
Regulates: regulates response to xenobiotic stimulus
Child terms with annotated genes: negative regulation of response to drug (2); regulation of cellular response to drug (1)
Aspect: biological process
Evidence codes: IDA direct assay

Genes annotated directly (1):
- RPN4 (stress-regulated transcription factor RPN4): acts upstream of or within, IDA PMID:32571817

Further genes annotated to more specific terms (2):
- JJJ1 (Jjj1p)
- STB5 (Stb5p)
